Disease: thyroiditis
Species: Danio rerio
Database: Alliance of Genome Resources disease annotations
Description: Inflammatory diseases of the THYROID GLAND. Thyroiditis can be classified into acute (THYROIDITIS, SUPPURATIVE), subacute (granulomatous and lymphocytic), chronic fibrous (Riedel's), chronic lymphocytic (HASHIMOTO DISEASE), transient (POSTPARTUM THYROIDITIS), and other AUTOIMMUNE THYROIDITIS subtypes.
Identifier: DOID:7166
Parent terms: is a thyroid gland disease; is a Inflammation
Child terms with annotated genes: autoimmune thyroiditis (39)
Evidence codes: IEA electronic annotation

Associated genes (4):
- baxa (BCL2 associated X, apoptosis regulator a): marker via orthology, IEA based on Bax (Rno)
- ifng1 (interferon gamma 1): implicated via orthology, IEA based on IFNG (Hsa)
- ifng1r (interferon gamma related): implicated via orthology, IEA based on IFNG (Hsa)
- zgc:153993 (zgc:153993): marker via orthology, IEA based on Bax (Rno)

Further genes annotated to more specific terms (37):
lrp2b, tlr3, gjb1a, mhc2dgb, fas, mhc2d8.45b1, hbl1, hspd1, cd40lg, gata3, tbx21, cat, hbl2, mhc2dab, mhc2dga, esr2b, hbl4, mbl2, psmb9b, gja1b, zgc:123107, si:busm1-194e12.8, psmb9a, mhc2daa, tshr,
cd28, esr2a, lrp2a, tg, mhc2dbb, zfat, mhc2dcb, icam3, cd40, gjb8, ptpn22, il6
